Organism: Rattus norvegicus
Source: Gene Ontology annotations
Aspect: biological process
Evidence codes: ISO sequence orthology

Genes annotated directly (1):
- Septin3 (septin 3): involved in, ISO

GO term: protein catabolic process at presynapse
The chemical reactions and pathways resulting in the breakdown of a protein at a presynapse.
Identifier: GO:0140247
Parent terms: is a protein catabolic process at synapse
